FAM25C (Homo sapiens): relations recorded in curated interaction databases

FAM25C interacts with ARMC10 (IntAct/BioGRID) [PMID 32296183]; ARMCX3 (IntAct/BioGRID) [PMID 32296183]; CCR1 (BioGRID) [PMID 33961781]; COX16 (IntAct/BioGRID) [PMID 32296183]; GPD1 (IntAct/BioGRID) [PMID 32296183]; IGLL1 (IntAct/BioGRID) [PMID 32296183]; KLHL35 (IntAct/BioGRID) [PMID 32296183]; LCN1 (IntAct/BioGRID) [PMID 32296183]; LCN2 (IntAct/BioGRID) [PMID 32296183]; MIEF1 (IntAct/BioGRID) [PMID 32296183]; MIEF2 (IntAct/BioGRID) [PMID 32296183]; PPIC (IntAct/BioGRID) [PMID 32296183]; PPIF (IntAct/BioGRID) [PMID 32296183]; S100A6 (IntAct/BioGRID) [PMID 32296183]; SNX1 (IntAct/BioGRID) [PMID 32296183]; TDRKH (IntAct/BioGRID) [PMID 32296183]; TOMM20L (IntAct/BioGRID) [PMID 32296183]; TTPA (IntAct/BioGRID) [PMID 32296183]; ZFAND3 (IntAct/BioGRID) [PMID 32296183].